# protein localization to lysosome

Organism: Homo sapiens
Source: Harmonizome dataset GO Biological Process Annotations 2025
Set type: biological process
Association: gene-biological process associations from curated gene annotations
Measurement: association by literature curation

A process in which a protein is transported to, or maintained in, a location within a lysosome. (Gene Ontology, GO_0061462)

Genes (36):
AP3D1, AP3M1, AP4M1, ATG14, ATP13A2, BECN1, CD81, GCC2, GGA3, GLMP, HGS, KICS2, KPTN, LAMTOR4, LAMTOR5, LAPTM5, LMBRD1, M6PR, MFSD1, NAGPA, NCOA4, NEDD4, PIK3C3, PIK3R4, RAB7A,
RNF128, RRAGA, RRAGC, RTN4, SCARB2, SH3BP4, SNX16, SORL1, SZT2, VPS4A, ZFYVE16

Link: http://amigo.geneontology.org/amigo/term/GO:0061462
